epithelial recurrent erosion dystrophy
Homo sapiens, GenCC gene-disease validity submissions

Identifier: MONDO:0007381

Genes (1):
- COL17A1 (collagen type XVII alpha 1 chain): moderate (autosomal dominant, Ambry Genetics); strong (autosomal dominant, Labcorp Genetics (formerly Invitae)) PMID:25676728 PMID:26786512; supportive (autosomal dominant, Orphanet) PMID:25676728; definitive (autosomal dominant, G2P) PMID:25676728 PMID:26786512
